Organism: Rattus norvegicus
Source: miEAA, GO Annotations indirect mature

microRNAs (7):
rno-miR-145-5p, rno-miR-146a-5p, rno-miR-200a-3p, rno-miR-221-3p, rno-miR-222-3p, rno-miR-29a-3p, rno-miR-9a-5p

microRNA set: uterus development (GO:0060065)
